# PRDM5 (PR/SET domain 5)

Organism: Homo sapiens
Source: ChEA3 tissue library, prostate
Content: genes co-expressed with the factor in samples of this tissue

Co-expressed genes (300):
ASPA, ABCA9, SLFN12L, ZDHHC15, TMC2, ARHGAP15, NXNL2, KLF8, SPATA6L, POU5F2, CAPS2, TPH2, PDE6A, IGFL4, GPLD1, CCDC30, ZNF333, ZNF660, CTD-2554C21.2, EFCAB6, DELEC1, FCRL5, PRDM7, ARL10, TEX9,
CHP2, EFHC1, CCDC122, ITK, SLC14A2, NTRK3, OLA1P3, B4GALNT2, NPAP1, KCNV1, ERVW-1, ADH4, AL023806.1, CCDC171, EPPIN, SPEF2, SHC4, MBD5, ZNF670-ZNF695, MAGI2, GADL1, WHAMMP2, CCDC169, ALG11, ABRAXAS1,
HTRA4, WHAMMP3, KLRD1, KIR3DX1, AP002962.1, RBMS3, ADAM32, ALPK1, PCDHA4, ADGRE2, RP11-455G16.1, DDHD1, GALR1, PLEKHA5, DRC8, NIBAN3, C4BPB, TIGD1, SANBR, TTC34, CORIN, AKR1B15, WTIP, TRAPPC3L, ACOT11,
ABCA6, CTCFL, FGF13, SPATA17, CTD-2311M21.2, LCN15, INTU, PPP2R2B, LHFPL5, CYB5R4, RP11-484L7.2, ANKLE1, AC000367.1, ZNF200, RP11-749H20.3, REL, CACNB4, PTCHD1, FAM47E, ZNF37BP, FBXL2, SLC1A6, POC1B, CC2D2A, RP11-9J18.1,
TCAF2, NOPCHAP1, KCNE4, KYNU, GLIPR1L2, ZNF519, HELB, LINC02898, FER, AC008072.1, ZNF347, CTC-281F24.3, HLA-DQA1, ZFP14, AMN1, STK33, AGO3, ZNF611, APOL4, RP11-307A17.2, PXYLP1, TTC7B, ODF2L, RP11-646I6.3, RGR,
FOXL2NB, PARP8, TBCK, CFAP221, RYR3, ACSM2B, ZNF383, FOXP2, MACROD2, KLHL6, CLN5, CCDC125, PPP5D1P, TMEM236, INO80C, RABGAP1L, MTO1, MYORG, PLA2R1, SCRG1, GPR155, ZNF793, TESPA1, HSD17B2, HTN1,
AP4S1, KIAA2012, CCDC66, TRIM73, CARD8, TOGARAM2, OPRM1, CPN2, FBXO15, CMSS1, FAM221A, ZC3H11D, RP11-453N18.1, BAZ2B, ZNF26, ATXN3, ZC3H12D, SLC7A14, ANKRD44, GABPB2, EYS, ZSCAN30, REV3L, TAC4, ACSM2A,
MYLK3, ZNF506, KATNAL2, AC073333.1, CEP112, CYB5R5, CACNA1A, FRA10AC1, FAM241A, ZNF619, C12orf76, RPAP2, XAF1, HLA-L, GYG2P1, ZNF470, ASB4, C2orf81, DYNAP, MTRFR, CFLAR, GSTO2, LRP2BP, EPB41L4A, ZNF555,
CRYBB2P1, KIF6, GOLGA2P5, ZNF37A, AC156455.2, CCDC148, ADCY2, ICA1L, FRK, C5AR2, FSIP2, IRAK1BP1, ZEB2, ZNF713, CSMD3, LRRC74B, ZNF493, CDKL5, DPY19L2P2, PREX2, ZNF445, HTN3, ST8SIA1, RP5-1000K24.2, PLEKHH2,
XKR4, RAD51D, RP11-568K15.1, TRMT9B, MCF2L2, SSTR2, CACNG8, FAM228B, SZT2, RPS6KA5, KIAA0825, RP11-308D16.2, CYP46A1, ZNF483, ZNF224, ZNF233, DCHS2, ZNF891, PEAK1, TSPAN10, CYP27C1, DNAH7, SCART1, RP11-226E21.4, NPHP3,
WDPCP, SHPRH, SLC16A7, THAP6, CEP43, SCHIP1, SLC9A4, MYO15A, ATP10B, BEST3, RP11-111M22.2, MLANA, LRCH3, STARD9, GPALPP1, LTO1, SLC35E3, CSTPP1, CHST12, ZNF280D, THADA, CCDC144A, KALRN, PGBD2, ZNF19,
RP11-74M13.4, PIEZO2, SP100, MIPOL1, PARP15, RP11-153M7.3, HACD4, DCDC1, FAM227A, GPR137C, ATP9B, CA5A, ZNF471, SCIN, TSPAN19, KCNC4, LCLAT1, GTF2IRD2, SHISA9, RORA, RDH16, NOTCH2NLA, AC024560.3, ZFP42, AP3B2
